Organism: Rattus norvegicus
Source: Gene Ontology annotations
Aspect: biological process
Evidence codes: IEA electronic annotation; IMP mutant phenotype; ISO sequence orthology

Genes annotated directly (2):
- Gal (galanin and GMAP prepropeptide): involved in, IMP PMID:17273801
- Stub1 (STIP1 homology and U-box containing protein 1): involved in, IEA; ISO

Further genes annotated to more specific terms (12):
- Atp1a1 (ATPase Na+/K+ transporting subunit alpha 1)
- Bmp2 (bone morphogenetic protein 2)
- Bmp5 (bone morphogenetic protein 5)
- Dgkq (diacylglycerol kinase, theta)
- Dkk3 (dickkopf WNT signaling pathway inhibitor 3)
- H6pd (hexose-6-phosphate dehydrogenase (glucose 1-dehydrogenase))
- Mc2r (melanocortin 2 receptor)
- Nr3c1 (nuclear receptor subfamily 3, group C, member 1)
- Nr5a2 (nuclear receptor subfamily 5, group A, member 2)
- Pomc (proopiomelanocortin)
- Rest (RE1-silencing transcription factor)
- Wnt4 (Wnt family member 4)

GO term: regulation of glucocorticoid metabolic process
Any process that modulates the frequency, rate or extent of the chemical reactions and pathways involving glucocorticoids.
Identifier: GO:0031943
Synonyms: regulation of glucocorticoid metabolism
Parent terms: is a regulation of steroid metabolic process; is a regulation of hormone metabolic process
Regulates: regulates glucocorticoid metabolic process
Child terms with annotated genes: regulation of glucocorticoid biosynthetic process (12)
